# Osteochondritis dissecans

Organism: Homo sapiens
Source: Enrichr library Rare Diseases AutoRIF Gene Lists
Set type: genes associated with a disease
Resource: https://amp.pharm.mssm.edu/geneshot/

Genes (88):
- ACAN (aggrecan)
- ADM (adrenomedullin)
- AFP (alpha fetoprotein)
- AGA (aspartylglucosaminidase)
- ALCAM (activated leukocyte cell adhesion molecule)
- ANG (angiogenin)
- AOAH (acyloxyacyl hydrolase)
- ARC (activity regulated cytoskeleton associated protein)
- AXIN1 (axin 1)
- BAD (BCL2 associated agonist of cell death)
- BMP2 (bone morphogenetic protein 2)
- BMP7 (bone morphogenetic protein 7)
- BMX (BMX non-receptor tyrosine kinase)
- BOLL (boule RNA binding protein)
- C9 (complement C9)
- CAD (carbamoyl-phosphate synthetase 2, aspartate transcarbamylase, and dihydroorotase)
- CASP3 (caspase 3)
- CASP8 (caspase 8)
- CAST (calpastatin)
- CD34 (CD34 molecule)
- CD44 (CD44 molecule (IN blood group))
- CD59 (CD59 molecule (CD59 blood group))
- CFP (complement factor properdin)
- CHAT (choline O-acetyltransferase)
- COIL (coilin)
- COL2A1 (collagen type II alpha 1 chain)
- COL9A1 (collagen type IX alpha 1 chain)
- COL9A2 (collagen type IX alpha 2 chain)
- COL9A3 (collagen type IX alpha 3 chain)
- CPM (carboxypeptidase M)
- CTRL (chymotrypsin like)
- DAO (D-amino acid oxidase)
- ECD (ecdysoneless cell cycle regulator)
- FAS (Fas cell surface death receptor)
- FBN1 (fibrillin 1)
- FGF2 (fibroblast growth factor 2)
- GALNT13 (polypeptide N-acetylgalactosaminyltransferase 13)
- GAPDH (glyceraldehyde-3-phosphate dehydrogenase)
- GK (glycerol kinase)
- HLA-A (major histocompatibility complex, class I, A)
- HRC (histidine rich calcium binding protein)
- IGF1 (insulin like growth factor 1)
- IL1B (interleukin 1 beta)
- IVD (isovaleryl-CoA dehydrogenase)
- KL (klotho)
- KY (kyphoscoliosis peptidase)
- LARS1 (leucyl-tRNA synthetase 1)
- LAT (linker for activation of T cells)
- LRP6 (LDL receptor related protein 6)
- LTB (lymphotoxin beta)
- MAL (mal, T cell differentiation protein (MAL blood group))
- MALL (mal, T cell differentiation protein like)
- MARCO (macrophage receptor with collagenous structure)
- MATN3 (matrilin 3)
- MCC (MCC regulator of Wnt signaling pathway)
- MOG (myelin oligodendrocyte glycoprotein)
- MPO (myeloperoxidase)
- MSC (musculin)
- MSN (moesin)
- MTR (5-methyltetrahydrofolate-homocysteine methyltransferase)
- NANOG (Nanog homeobox)
- NOG (noggin)
- NOTO (notochord homeobox)
- OAT (ornithine aminotransferase)
- OCM (oncomodulin)
- OTC (ornithine transcarbamylase)
- PCNA (proliferating cell nuclear antigen)
- PDF (peptide deformylase, mitochondrial)
- PGP (phosphoglycolate phosphatase)
- POLE (DNA polymerase epsilon, catalytic subunit)
- POMC (proopiomelanocortin)
- POR (cytochrome p450 oxidoreductase)
- PTH (parathyroid hormone)
- PTS (6-pyruvoyltetrahydropterin synthase)
- REN (renin)
- RHD (Rh blood group D antigen)
- RHO (rhodopsin)
- RIOX2 (ribosomal oxygenase 2)
- RUNX2 (RUNX family transcription factor 2)
- SKI (SKI proto-oncogene)
- SMAD3 (SMAD family member 3)
- SOX9 (SRY-box transcription factor 9)
- SRL (sarcalumenin)
- STAR (steroidogenic acute regulatory protein)
- TGFBR1 (transforming growth factor beta receptor 1)
- TGFBR2 (transforming growth factor beta receptor 2)
- TNF (tumor necrosis factor)
- XIRP2 (xin actin binding repeat containing 2)
